Organism: Xenopus tropicalis
Source: Gene Ontology annotations
Aspect: biological process
Evidence codes: IBA biological aspect of ancestor; IEA electronic annotation

Genes annotated directly (2):
- cxcl16 (C-X-C motif chemokine ligand 16): acts upstream of or within, IEA
- rptor (regulatory associated protein of MTOR, complex 1): involved in, IBA

Further genes annotated to more specific terms (4):
- dbnl (drebrin like)
- dbn1 (drebrin 1)
- zfyve27 (zinc finger FYVE domain containing 27)
- LOC101734770 (mucin-2-like)

GO term: positive regulation of cell growth
Any process that activates or increases the frequency, rate, extent or direction of cell growth.
Identifier: GO:0030307
Synonyms: up regulation of cell growth; up-regulation of cell growth; upregulation of cell growth
Parent terms: is a regulation of cell growth; is a positive regulation of growth; is a positive regulation of cellular process
Regulates: positively regulates cell growth
Child terms with annotated genes: positive regulation of axon extension (4)
